Organism: Sus scrofa
Source: Gene Ontology annotations
Aspect: biological process
Evidence codes: IEA electronic annotation

Genes annotated directly (3):
- EML1 (EMAP like 1): involved in, IEA
- KCNA1 (potassium voltage-gated channel subfamily A member 1): involved in, IEA
- PLXNB2 (plexin B2): involved in, IEA

Further genes annotated to more specific terms (7):
AKNA, ARHGEF2, DCT, NUMB, NUMBL, SOX5, TEAD3

GO term: neuroblast proliferation
The expansion of a neuroblast population by cell division. A neuroblast is any cell that will divide and give rise to a neuron.
Identifier: GO:0007405
Parent terms: is a neural precursor cell proliferation; part of generation of neurons
Child terms with annotated genes: neuroblast division (7)
